Transcription factor: TAL2 (TAL bHLH transcription factor 2)
Species: Homo sapiens
Database: ChEA3 tissue library, cervix
Content: genes co-expressed with the factor in samples of this tissue

Co-expressed genes (300):
MTND1P5, RP11-182N22.7, RP11-451M19.2, ELAVL4, MTCO1P4, XXBAC-BPG637J10.3, ARL6IP1P2, RP11-70F11.2, RP11-802O23.4, FTLP1, RPL12P43, RP11-541M12.3, RPL5P33, RP11-566F5.1, FABP5P12, RP1-281H8.3, CCL13, RPL31P49, RP11-364P2.2, RP11-77P16.1, RP11-67P15.1, RPL23AP25, RP11-344H11.5, AC017078.1, RP11-640N20.8,
RPL23AP95, RPS27P15, RPL7P37, RP11-356M20.2, DAO, VEZF1P1, RP11-115L11.1, RP11-504P24.5, DSC1, ENPP3, RPL23P4, ZDHHC19, CTC-329H14.1, MPO, RPL12P35, UGT2B11, RPL23AP96, RP11-402J6.3, AC098824.6, CHCHD2P6, RP11-637O19.3, NME8, ANOS2P, KCNK17, SSX1,
RP4-796I17.5, HNRNPA1P13, AC133965.1, HNRNPA3P14, ANKRD66, RPL9P2, RP11-57K17.1, HMGB3P4, TMEM150B, REC114, RP13-444K19.1, EIF4EP1, BTF3P7, RPL5P7, RP11-2J18.1, GRIK1, RP11-1070B7.1, AL137860.1, APOC4, EGR4, RP11-8H2.1, HSPD1P6, CTD-2381F24.1, TOP3BP1, RP11-423E7.1,
RP3-342P20.2, SLC25A52, RP11-178C3.1, RP11-571F15.2, CLLU1-AS1, RHCE, SLC4A1APP1, RP11-178C3.6, RPL12P33, TSHR, PRAMEF1, ABCG5, CLEC6A, USP51, YWHAZP6, IL12B, RPL23AP37, BLZF2P, COX6B1P4, RPS4XP9, CTC-425K20.1, RP11-290O12.1, TIMM8AP1, RP11-452J6.2, CD200R1,
FLT3, SLC38A11, RP11-927P21.5, ACY3, HMGB1P11, PMCHL1, FRG1BP, RP11-83J16.1, RP11-561B11.1, UBE2V1P2, RPL21P134, DMRT1, ATP10A, AZU1, NPM1P37, CEACAM16, OR1AB1P, RP1-309K20.6, CTB-133G6.1, CLEC12B, MTCO1P40, RP11-320L11.2, ERICH5, RP11-161H23.10, RPL12P12,
RP11-488C13.1, SUCNR1, LRTM3, ZNF763, RP11-271C24.3, SLED1, RPL21P116, RP11-366I13.3, USP9YP3, AP002381.2, MUC15, TBX4, TPSAB1, GPATCH11P1, RPS7P12, RPL5P29, RPL12P41, RP11-248J23.5, IGHVII-28-2, RP11-467L13.5, SLCO4C1, HMGN1P8, CPA3, DSTNP2, MARCKSL1P2,
STARD6, RP11-568J23.1, HLA-DRB7, AB019441.29, KCNE1, RP11-15J10.8, HLA-DQB2, RP11-340I6.6, RP11-356O24.1, GPBAR1, ZNF630, CHST11, CYP4F30P, UPF3AP2, RPS27AP3, CD300LF, GAPDHP14, ADPRH, NDUFB4P11, RPS7P1, CTD-3092A11.3, GBP5, FAM89A, RP4-604A21.1, IGFL2,
TRPC6, MT1H, RP3-486D24.1, AC090602.2, RP11-346C16.4, PRDX3P1, MTCO1P11, RPL35P3, CLLU1, CTD-2014B16.2, PRPH2, CXCL9, ERO1B, AL356053.1, DNASE1L3, SC22CB-1E7.1, TPPP3, RP11-531F16.3, SPRY3, RTN1, CALHM6, CNBD2, CCDC74BP1, UBD, HLA-DRB1,
RP11-428G5.7, RP11-1217F2.1, RP11-85G20.1, FRG2, GRIN3A, RPL37P6, RP11-359H3.1, TASL, ZBTB49, RP11-78H18.2, RPL3P7, RP5-994D16.12, RP11-613M10.9, ODAD4, HBEGF, GGTA1P, BDP1P, TICAM2, AC017079.4, TLR3, PLAAT4, ACOD1, TPRKBP2, ANGPT4, HNRNPA1P6,
ABI3, HLA-DRB5, SAXO5, ALDH2, FKBP1B, RPS3AP12, FTH1P3, HLA-DPB1, RPS18P6, ZNF565, BTNL9, AIPL1, RPS23P9, PTGER3, MARCHF3, SLCO5A1, PPIAL4E, OLAH, C1orf162, RP11-155G14.5, TLR1, IDO1, SYNE4, RP11-157K17.5, ANKRD7,
STAP1, RPL21P8, UBA52P7, NIM1K, RP11-159H3.1, KCNJ11, TMEM74B, GBP1, ATP23, RP11-16E23.4, MTCO1P22, COLGALT2, MSC, IDO2, DACH2, GPRIN3, CTD-2287O16.1, IGFLR1, AC006461.2, RPL23AP3, AC009961.2, VRTN, CCNI2, ART4, SLC4A5,
RP11-90P5.1, MUCL1, GNGT2, APOA2, ARHGAP25, C1orf53, RP11-151F5.2, PLCL1, TMSB4Y, TSSC2, AL928654.7, EEF1A1P24, TGM5, AOAH, CLEC9A, LRRIQ3, AP000580.1, RP5-1099D15.1, RPL23AP59, SV2C, KLRF1, ZFP3, RPL6P8, TRGC1, RP4-756H11.5
